Set: Cancer Stem cell:Mammary Gland
Species: Homo sapiens
Database: Enrichr library CellMarker Augmented 2021
Set type: marker genes of a cell type
Resource: http://biocc.hrbmu.edu.cn/CellMarker/

Genes (99):
- PLEKHO2 (pleckstrin homology domain containing O2)
- R3HDM4 (R3H domain containing 4)
- LY6G6F (lymphocyte antigen 6 family member G6F)
- GRN (granulin precursor)
- GNAI2 (G protein subunit alpha i2)
- TGFBR2 (transforming growth factor beta receptor 2)
- ARAP1 (ArfGAP with RhoGAP domain, ankyrin repeat and PH domain 1)
- CTDSP1 (CTD small phosphatase 1)
- HLA-E (major histocompatibility complex, class I, E)
- MYH9 (myosin heavy chain 9)
- PF4V1 (platelet factor 4 variant 1)
- LASP1 (LIM and SH3 protein 1)
- C1RL (complement C1r subcomponent like)
- ANXA1 (annexin A1)
- HDAC7 (histone deacetylase 7)
- TRIOBP (TRIO and F-actin binding protein)
- PDLIM7 (PDZ and LIM domain 7)
- TGFB1 (transforming growth factor beta 1)
- DNASE1L1 (deoxyribonuclease 1 like 1)
- TNFSF12 (TNF superfamily member 12)
- RNPEPL1 (arginyl aminopeptidase like 1)
- BCL2L1 (BCL2 like 1)
- RALB (RAS like proto-oncogene B)
- TMEM256-PLSCR3 (TMEM256-PLSCR3 readthrough (NMD candidate))
- SPARC (secreted protein acidic and cysteine rich)
- IL4R (interleukin 4 receptor)
- ARAP3 (ArfGAP with RhoGAP domain, ankyrin repeat and PH domain 3)
- RRAS (RAS related)
- FLII (FLII actin remodeling protein)
- ATOSB (atos homolog B)
- PXN (paxillin)
- SVIL (supervillin)
- CTDSP2 (CTD small phosphatase 2)
- VCL (vinculin)
- PPP1R18 (protein phosphatase 1 regulatory subunit 18)
- GNG11 (G protein subunit gamma 11)
- FKBP8 (FKBP prolyl isomerase 8)
- CAPN2 (calpain 2)
- TNFRSF1A (TNF receptor superfamily member 1A)
- CNN2 (calponin 2)
- PARP4 (poly(ADP-ribose) polymerase family member 4)
- NUCB1 (nucleobindin 1)
- PPBP (pro-platelet basic protein)
- CTSA (cathepsin A)
- CAP1 (cyclase associated actin cytoskeleton regulatory protein 1)
- NLRX1 (NLR family member X1)
- MSN (moesin)
- ANPEP (alanyl aminopeptidase, membrane)
- GPX1 (glutathione peroxidase 1)
- VASP (vasodilator stimulated phosphoprotein)
- GP9 (glycoprotein IX platelet)
- WDR1 (WD repeat domain 1)
- RIN3 (Ras and Rab interactor 3)
- TFE3 (transcription factor binding to IGHM enhancer 3)
- SLC16A5 (solute carrier family 16 member 5)
- TNFRSF10C (TNF receptor superfamily member 10c)
- ETS1 (ETS proto-oncogene 1, transcription factor)
- MVP (major vault protein)
- TWF2 (twinfilin actin binding protein 2)
- PACSIN2 (protein kinase C and casein kinase substrate in neurons 2)
- ILK (integrin linked kinase)
- LRP10 (LDL receptor related protein 10)
- ABTB1 (ankyrin repeat and BTB domain containing 1)
- CDA (cytidine deaminase)
- CAPN1 (calpain 1)
- CTSD (cathepsin D)
- TLR4 (toll like receptor 4)
- ITGB3 (integrin subunit beta 3)
- PBXIP1 (PBX homeobox interacting protein 1)
- ITGA5 (integrin subunit alpha 5)
- ZYX (zyxin)
- FOLR3 (folate receptor gamma)
- TLN1 (talin 1)
- RAB32 (RAB32, member RAS oncogene family)
- ABLIM3 (actin binding LIM protein family member 3)
- FLOT2 (flotillin 2)
- ITGA6 (integrin subunit alpha 6)
- TMBIM1 (transmembrane BAX inhibitor motif containing 1)
- ACTN1 (actinin alpha 1)
- DYSF (dysferlin)
- SIPA1 (signal-induced proliferation-associated 1)
- FLNA (filamin A)
- PDZK1IP1 (PDZK1 interacting protein 1)
- ZNF185 (zinc finger protein 185 with LIM domain)
- TGFBI (transforming growth factor beta induced)
- IFITM3 (interferon induced transmembrane protein 3)
- S100A6 (S100 calcium binding protein A6)
- PF4 (platelet factor 4)
- FURIN (furin, paired basic amino acid cleaving enzyme)
- PYGL (glycogen phosphorylase L)
- MYL9 (myosin light chain 9)
- ECE1 (endothelin converting enzyme 1)
- HLA-C (major histocompatibility complex, class I, C)
- BMX (BMX non-receptor tyrosine kinase)
- SELP (selectin P)
- PHC2 (polyhomeotic homolog 2)
- PEAR1 (platelet endothelial aggregation receptor 1)
- CXCR1 (C-X-C motif chemokine receptor 1)
- DUSP6 (dual specificity phosphatase 6)
